# PMC7059712-40478 2020 907 MOESM4 ESM.xlsx-D F M 65 Vs 30 65 up-F65 Vs F30 65 Up

Organism: Homo sapiens
Source: Enrichr library Rummagene signatures
Set type: gene sets mined from supplementary tables of open-access papers
Resource: https://rummagene.com/

Labelled up (23):
- ALOX5AP (arachidonate 5-lipoxygenase activating protein)
- ANXA2 (annexin A2)
- ANXA2P2 (annexin A2 pseudogene 2)
- APLNR (apelin receptor)
- C1QA (complement C1q A chain)
- C1QB (complement C1q B chain)
- CCL2 (C-C motif chemokine ligand 2)
- CD14 (CD14 molecule)
- CD163 (CD163 molecule)
- CD44 (CD44 molecule (IN blood group))
- CD74 (CD74 molecule)
- CHI3L1 (chitinase 3 like 1)
- CP (ceruloplasmin)
- EMP1 (epithelial membrane protein 1)
- FCER1G (Fc epsilon receptor Ig)
- FPR1 (formyl peptide receptor 1)
- IFITM2 (interferon induced transmembrane protein 2)
- IFITM3 (interferon induced transmembrane protein 3)
- MT1X (metallothionein 1X)
- MT2A (metallothionein 2A)
- SLC7A2 (solute carrier family 7 member 2)
- TIMP1 (TIMP metallopeptidase inhibitor 1)
- VSIG4 (V-set and immunoglobulin domain containing 4)

Study: PMC7059712
